neural tube basal columns
Mus musculus, Alliance of Genome Resources curated wild-type expression

Identifier: EMAPA:17150
Parent terms: part of neural tube mantle layer
Aspect: anatomical structure

Genes expressed here (63):
- Mnx1 (motor neuron and pancreas homeobox 1): (TS19, immunohistochemistry) PMID:9736723
- Irx1 (Iroquois homeobox 1): (TS19, RNA in situ) PMID:11520674
- Robo1 (roundabout guidance receptor 1): (TS19, RNA in situ) PMID:10433822
- Nrp2 (neuropilin 2): (TS19, RNA in situ) PMID:9331348
- Dixdc1 (DIX domain containing 1): (TS19, RNA in situ) PMID:16378754
- Lhx1 (LIM homeobox protein 1): (TS19, RNA in situ) PMID:34374463
- Myt1 (myelin transcription factor 1): (TS19, RNA in situ) PMID:12351189
- Dtna (dystrobrevin alpha): (TS19, immunohistochemistry) PMID:15261837
- Ctnna2 (catenin alpha 2): (TS18, immunohistochemistry) PMID:8174789
- Islr2 (immunoglobulin superfamily containing leucine-rich repeat 2): (TS19, RNA in situ) PMID:16378755
- Sox10 (SRY (sex determining region Y)-box 10): (TS19, knock-in reporter) PMID:11731238
- Dag1 (dystroglycan 1): (TS19, immunohistochemistry) PMID:17676646
- Hoxc8 (homeobox C8): (TS19, immunohistochemistry) PMID:1971213
- Grk2 (G protein-coupled receptor kinase 2): (TS19, RNA in situ) PMID:11044616
- Hopx (HOP homeobox): (TS19, RNA in situ) PMID:15967424
- Nrg1 (neuregulin 1): (TS18, RNA in situ) PMID:8302832
- P2rx3 (purinergic receptor P2X, ligand-gated ion channel, 3): (TS19, immunohistochemistry) PMID:12351197
- Hoxa11 (homeobox A11): (TS19, knock-in reporter) PMID:18942146
- Vangl2 (VANGL planar cell polarity 2): (TS19, immunohistochemistry) PMID:16962386
- Sema6a (sema domain, transmembrane domain (TM), and cytoplasmic domain, (semaphorin) 6A): (TS19, RNA in situ) PMID:9204478
- Ntf3 (neurotrophin 3): (TS19, knock-in reporter) PMID:8982156
- Hs6st2 (heparan sulfate 6-O-sulfotransferase 2): (TS19, RNA in situ) PMID:15499561
- Ebf3 (early B cell factor 3): (TS18, RNA in situ) PMID:9389446
- Adam19 (ADAM metallopeptidase domain 19): (TS19, RNA in situ) PMID:9622634
- Alk (anaplastic lymphoma kinase): (TS19, immunohistochemistry) PMID:16458083
- Cdh6 (cadherin 6): (TS19, RNA in situ) PMID:9675053
- Plxdc2 (plexin domain containing 2): (TS19, knock-in reporter) PMID:17280871
- Gata3 (GATA binding protein 3): (TS19, immunohistochemistry) PMID:16326147
- Nrp1 (neuropilin 1): (TS19, immunohistochemistry) PMID:8748368; (TS19, RNA in situ) PMID:8748368
- Epha4 (Eph receptor A4): (TS19, RNA in situ) PMID:10887087
- Dbx1 (developing brain homeobox 1): (TS19, RNA in situ) PMID:8798145
- Mcc (mutated in colorectal cancers): (TS19, knock-in reporter) PMID:22016184
- Ebf1 (early B cell factor 1): (TS18, RNA in situ) PMID:9389446
- Lhx3 (LIM homeobox protein 3): (TS19, immunohistochemistry) PMID:16326147; (TS19, RNA in situ) PMID:9736723
- Irx5 (Iroquois homeobox 5): (TS19, RNA in situ) PMID:11520674; (TS19, RNA in situ) PMID:10704856
- Vav3 (vav guanine nucleotide exchange factor 3): (TS19, RNA in situ) PMID:34374463
- Irx2 (Iroquois homeobox 2): (TS19, RNA in situ) PMID:11520674
- Tbx20 (T-box 20): (TS19, RNA in situ) PMID:11118890
- Lrrtm3 (leucine rich repeat transmembrane neuronal 3): (TS18, RNA in situ) PMID:16860615
- Vsx2 (visual system homeobox 2): (TS19, RNA in situ) PMID:10642437; (TS19, immunohistochemistry) PMID:16326147
- Slitrk2 (SLIT and NTRK-like family, member 2): (TS19, RNA in situ) PMID:14550773
- Gbx2 (gastrulation brain homeobox 2): (TS19, RNA in situ) PMID:8601031
- Nkx6-2 (NK6 homeobox 2): (TS19, immunohistochemistry) PMID:16326147; (TS19, immunohistochemistry) PMID:16458083
- Vav2 (vav guanine nucleotide exchange factor 2): (TS19, RNA in situ) PMID:34374463
- Cux2 (cut-like homeobox 2): (TS19, RNA in situ) PMID:12971989
- Spire2 (spire type actin nucleation factor 2): (TS19, RNA in situ) PMID:20723621
- Dync1i2 (dynein cytoplasmic 1 intermediate chain 2): (TS19, RNA in situ) PMID:10049579
- Zfp704 (zinc finger protein 704): (TS19, knock-in reporter) PMID:17693064
- Mbp (myelin basic protein): (TS19, RNA in situ) PMID:9736652
- Dll4 (delta like canonical Notch ligand 4): (TS19, knock-in reporter) PMID:15923152
- Slit2 (slit guidance ligand 2): (TS19, RNA in situ) PMID:10349621; (TS19, RNA in situ) PMID:10433822
- Lmo4 (LIM domain only 4): (TS19, RNA in situ) PMID:9736723
- Gtf2ird1 (general transcription factor II I repeat domain-containing 1): (TS19, immunohistochemistry) PMID:12971990
- Irx3 (Iroquois related homeobox 3): (TS19, RNA in situ) PMID:11520674
- Pax2 (paired box 2): (TS19, RNA in situ) PMID:1977575
- Cntn2 (contactin 2): (TS19, immunohistochemistry) PMID:8089271
- Slit3 (slit guidance ligand 3): (TS19, RNA in situ) PMID:10349621
- Isl1 (ISL1 transcription factor, LIM/homeodomain): (TS19, RNA in situ) PMID:34374463; (TS19, RNA in situ) PMID:12971989; 3 more
- Hdgfl3 (HDGF like 3): (TS19, immunohistochemistry) PMID:19237540
- Stam2 (signal transducing adaptor molecule (SH3 domain and ITAM motif) 2): (TS19, knock-in reporter) PMID:22143071
- Sema3c (sema domain, immunoglobulin domain (Ig), short basic domain, secreted, (semaphorin) 3C): (TS18, RNA in situ) PMID:8817451
- Isl2 (insulin related protein 2 (islet 2)): (TS18, immunohistochemistry) PMID:9272948
- Sema3a (sema domain, immunoglobulin domain (Ig), short basic domain, secreted, (semaphorin) 3A): (TS18, RNA in situ) PMID:8817451
